# Intraventricular Hemorrhage MP:0001917

Organism: Mus musculus
Source: Enrichr library MGI Mammalian Phenotype Level 4 2024
Set type: genes associated with a phenotype
Resource: http://www.informatics.jax.org/

Genes (17):
- Rala (Ras like proto-oncogene A)
- Runx1 (runt related transcription factor 1)
- Nme5 (NME/NM23 family member 5)
- Trp73 (transformation related protein 73)
- Ulk4 (unc-51-like kinase 4)
- Cbfb (core binding factor beta)
- Kif27 (kinesin family member 27)
- Braf (B-Raf proto-oncogene, serine/threonine kinase)
- Adgra2 (adhesion G protein-coupled receptor A2)
- TP53BP2
- Birc6 (baculoviral IAP repeat-containing 6)
- Fli1 (Fli1 proto-oncogene, ETS transcription factor)
- Ube4b (ubiquitination factor E4B)
- Llgl1 (LLGL1 scribble cell polarity complex component)
- Jam3 (junction adhesion molecule 3)
- Psen1 (presenilin 1)
- E2f5 (E2F transcription factor 5)
